GO term: nicotinate transmembrane transporter activity
Species: Mus musculus
Database: Gene Ontology annotations
Description: Enables the transfer of nicotinate from one side of a membrane to the other.
Identifier: GO:0090416
Parent terms: is a monocarboxylic acid transmembrane transporter activity
Aspect: molecular function
Evidence codes: IDA direct assay; ISO sequence orthology

Genes annotated directly (2):
- Slc5a8 (solute carrier family 5 (iodide transporter), member 8): enables, IDA (has input sodium(1+); has input nicotinate; has target start location extracellular region; has target end location cytosol) PMID:15651982
- Slc22a13 (solute carrier family 22 (organic cation transporter), member 13): enables, IDA PMID:35144162; IDA (occurs in plasma membrane; has target start location extracellular region; has target end location cytosol) PMID:35144162; ISO
